Compound: PD004552
Species: Homo sapiens
Database: Probes & Drugs

Targets (12):
- CA9 (carbonic anhydrase 9): biochemical pActivity 7.85
- CA14 (carbonic anhydrase 14): biochemical pActivity 7.33
- MIF (macrophage migration inhibitory factor): inhibitor
- CA5A (carbonic anhydrase 5A): biochemical pActivity 7.27
- CA5B (carbonic anhydrase 5B): biochemical pActivity 7.39
- CYNT: biochemical pActivity 6.72
- CA4 (carbonic anhydrase 4): biochemical pActivity 7.6
- CA2 (carbonic anhydrase 2): inhibitor; biochemical pActivity 7.52
- CA1 (carbonic anhydrase 1): biochemical pActivity 7.02
- CA6 (carbonic anhydrase 6): biochemical pActivity 6.99
- CA15: biochemical pActivity 7.19
- CA12 (carbonic anhydrase 12): biochemical pActivity 8.43
